Organism: Homo sapiens
Source: miEAA, NPInter precursor

microRNAs (1):
- hsa-mir-216b

microRNA set: NONHSAG003949
